Set: TMP21-related
Species: Homo sapiens
Database: Harmonizome dataset InterPro Predicted Protein Domain Annotations
Link: https://www.ebi.ac.uk/interpro/entry/IPR015720
Set type: protein domain
Association: protein-protein domain associations by sequence similarity to domain signatures
Measurement: association by computational motif search

Genes (9):
- TMED10 (transmembrane p24 trafficking protein 10)
- TMED2 (transmembrane p24 trafficking protein 2)
- TMED5 (transmembrane p24 trafficking protein 5)
- TMED6 (transmembrane p24 trafficking protein 6)
- TMED7-TICAM2 (TMED7-TICAM2 readthrough)
- TMED3 (transmembrane p24 trafficking protein 3)
- TMED1 (transmembrane p24 trafficking protein 1)
- TMED4 (transmembrane p24 trafficking protein 4)
- TMED9 (transmembrane p24 trafficking protein 9)
